developmental and epileptic encephalopathy 100
Homo sapiens, GenCC gene-disease validity submissions

Identifier: MONDO:0030695

Genes (1):
- FBXO28 (F-box protein 28): strong (autosomal dominant, Ambry Genetics); moderate (autosomal dominant, Illumina) PMID:30160831 PMID:33280099; strong (autosomal dominant, Labcorp Genetics (formerly Invitae)) PMID:24357076 PMID:25900767; definitive (autosomal dominant, G2P) PMID:30160831 PMID:33280099; 1 more
